Organism: Sus scrofa
Source: Gene Ontology annotations
Aspect: molecular function
Evidence codes: IBA biological aspect of ancestor; IEA electronic annotation; ISS sequence or structural similarity

Genes annotated directly (4):
- GLTP (glycolipid transfer protein): enables, IBA
- GLTPD2 (glycolipid transfer protein domain containing 2): enables, IBA
- MTTP (microsomal triglyceride transfer protein): enables, IEA; ISS
- PLEKHA8 (pleckstrin homology domain containing A8): enables, IBA

GO term: ceramide 1-phosphate transfer activity
Removes a ceramide 1-phosphate from a membrane or a monolayer lipid particle, transports it through the aqueous phase while protected in a hydrophobic pocket, and brings it to an acceptor membrane or lipid particle.
Identifier: GO:1902388
Synonyms: ceramide 1-phosphate carrier activity
Parent terms: is a phospholipid transfer activity; is a ceramide transfer activity
